Organism: Danio rerio
Source: Gene Ontology annotations
Aspect: biological process
Evidence codes: ISS sequence or structural similarity

Genes annotated directly (1):
- slc25a42 (solute carrier family 25 member 42): involved in, ISS

GO term: mitochondrial coenzyme A transmembrane transport
The process in which coenzyme A is transported across a mitochondrial membrane, into or out of the mitochondrion.
Identifier: GO:1990559
Parent terms: is a coenzyme A transmembrane transport
